negative regulation of epinephrine secretion
Homo sapiens, Gene Ontology annotations

Any process that stops, prevents, or reduces the frequency, rate or extent of the regulated release of epinephrine.

Identifier: GO:0032811
Synonyms: down regulation of epinephrine secretion; down-regulation of epinephrine secretion; downregulation of epinephrine secretion; negative regulation of adrenaline secretion
Parent terms: is a regulation of epinephrine secretion; is a negative regulation of catecholamine secretion
Regulates: negatively regulates epinephrine secretion
Aspect: biological process
Evidence codes: IEA electronic annotation; NAS non-traceable author statement

Genes annotated directly (4):
- ADRA2A (adrenoceptor alpha 2A): involved in, NAS PMID:16531006
- ADRA2B (adrenoceptor alpha 2B): involved in, NAS PMID:16531006
- ADRA2C (adrenoceptor alpha 2C): involved in, NAS PMID:16531006
- GABBR1 (gamma-aminobutyric acid type B receptor subunit 1): involved in, IEA
